regulation of dendrite development (GO:0050773)
Danio rerio, FishEnrichr library GO Biological Process 2018

Set type: genes annotated to a Gene Ontology biological process

Genes (15):
arf6a, cdkl5, fmr1, fxr1, fxr2, hecw1b, hecw2a, hecw2b, kctd12, nedd4a, nedd4l, pacsin1a, pacsin1b, rtn4ip1, ulk2
